GO term: maintenance of transcriptional fidelity during transcription elongation by RNA polymerase II
Species: Arabidopsis thaliana
Database: Gene Ontology annotations
Description: Suppression of the occurrence of transcriptional errors, such as substitutions and/or insertions of nucleotides that do not correctly match the template base, during the process of transcription elongation from an RNA polymerase II promoter.
Identifier: GO:0001193
Synonyms: maintenance of transcriptional fidelity during DNA-dependent transcription elongation from RNA polymerase II promoter; maintenance of transcriptional fidelity during DNA-templated transcription elongation from RNA polymerase II promoter
Parent terms: is a maintenance of transcriptional fidelity during transcription elongation; part of transcription elongation by RNA polymerase II
Aspect: biological process
Evidence codes: IBA biological aspect of ancestor

Genes annotated directly (2):
- NRPB9B (RNA polymerases M/15 Kd subunit): involved in, IBA
- NRPB9A (RNA polymerases M/15 Kd subunit): involved in, IBA
